Organism: Arabidopsis thaliana
Source: AGRIS AtRegNet (part 2 of 2)

DAP-seq targets, PMID 27203113, continued:
AT4G06479, AT4G06481, AT4G06510, AT4G06523, AT4G06525, AT4G06526, AT4G06548, AT4G06550, AT4G06551, AT4G06557, AT4G06565, AT4G06570, AT4G06598, AT4G06614, AT4G06623, AT4G06635, AT4G06654, AT4G06658, AT4G06700, AT4G07380, AT4G07454, AT4G07460, AT4G07498, AT4G07720, AT4G07780,
AT4G07810, AT4G07932, AT4G07935, AT4G07950, AT4G08025, AT4G08053, AT4G08056, AT4G08076, AT4G08135, AT4G08160, AT4G08230, AT4G08264, AT4G08280, AT4G08351, AT4G08406, AT4G08570, AT4G08596, AT4G08599, AT4G08740, AT4G08765, AT4G08895, AT4G08910, AT4G08949, AT4G08953, AT4G09090,
AT4G09100, AT4G09120, AT4G09130, AT4G09425, AT4G09440, AT4G09455, AT4G09540, AT4G09640, AT4G09770, AT4G09870, AT4G09920, AT4G09940, AT4G09965, AT4G10010, AT4G10060, AT4G10140, AT4G10360, AT4G10390, AT4G10400, AT4G10490, AT4G10500, AT4G10507, AT4G10540, AT4G10613, AT4G10660,
AT4G10720, AT4G10820, AT4G11390, AT4G11580, AT4G11610, AT4G11670, AT4G11700, AT4G11730, AT4G11770, AT4G11810, AT4G11930, AT4G11950, AT4G12060, AT4G12065, AT4G12090, AT4G12150, AT4G12160, AT4G12220, AT4G12334, AT4G12423, AT4G12450, AT4G12580, AT4G12600, AT4G12617, AT4G12690,
AT4G12735, AT4G12740, AT4G12930, AT4G12940, AT4G13000, AT4G13100, AT4G13200, AT4G13265, AT4G13266, AT4G13440, AT4G13550, AT4G13572, AT4G13620, AT4G13680, AT4G13720, AT4G13820, AT4G13840, AT4G13860, AT4G13918, AT4G13965, AT4G13968, AT4G13970, AT4G14060, AT4G14225, AT4G14240,
AT4G14280, AT4G14320, AT4G14368, AT4G14370, AT4G14390, AT4G14530, AT4G14610, AT4G14650, AT4G14900, AT4G14980, AT4G15040, AT4G15050, AT4G15060, AT4G15061, AT4G15160, AT4G15260, AT4G15390, AT4G15430, AT4G15450, AT4G15520, AT4G15590, AT4G15720, AT4G15740, AT4G15970, AT4G16095,
AT4G16141, AT4G16150, AT4G16190, AT4G16200, AT4G16240, AT4G16460, AT4G16560, AT4G16680, AT4G16745, AT4G16790, AT4G16810, AT4G16855, AT4G16920, AT4G17470, AT4G17670, AT4G17780, AT4G18000, AT4G18060, AT4G18110, AT4G18330, AT4G18425, AT4G18450, AT4G18465, AT4G18520, AT4G18540,
AT4G18630, AT4G18650, AT4G18660, AT4G18950, AT4G18970, AT4G19045, AT4G19050, AT4G19110, AT4G19112, AT4G19190, AT4G19250, AT4G19360, AT4G19370, AT4G19410, AT4G19460, AT4G19500, AT4G19510, AT4G19520, AT4G19580, AT4G19610, AT4G19633, AT4G19910, AT4G20030, AT4G20040, AT4G20080,
AT4G20160, AT4G20250, AT4G20800, AT4G20820, AT4G20840, AT4G20860, AT4G20970, AT4G21020, AT4G21240, AT4G21250, AT4G21260, AT4G21630, AT4G21640, AT4G21970, AT4G22030, AT4G22190, AT4G22290, AT4G22380, AT4G22485, AT4G22490, AT4G22505, AT4G22580, AT4G22640, AT4G22730, AT4G22900,
AT4G22940, AT4G23030, AT4G23364, AT4G23390, AT4G23470, AT4G23500, AT4G23510, AT4G24015, AT4G24100, AT4G24110, AT4G24130, AT4G24140, AT4G24170, AT4G24300, AT4G24420, AT4G24480, AT4G24610, AT4G24710, AT4G24780, AT4G24830, AT4G24977, AT4G25040, AT4G25070, AT4G25090, AT4G25180,
AT4G25300, AT4G25310, AT4G25580, AT4G25635, AT4G25740, AT4G25845, AT4G25940, AT4G26055, AT4G26130, AT4G26220, AT4G26350, AT4G26483, AT4G26540, AT4G26770, AT4G27190, AT4G27290, AT4G27435, AT4G27595, AT4G27890, AT4G27900, AT4G28140, AT4G28330, AT4G28420, AT4G28460, AT4G28780,
AT4G28800, AT4G28815, AT4G28890, AT4G28930, AT4G29030, AT4G29050, AT4G29200, AT4G29250, AT4G29260, AT4G29440, AT4G29450, AT4G29700, AT4G29970, AT4G30030, AT4G30040, AT4G30050, AT4G30180, AT4G30260, AT4G30380, AT4G30650, AT4G30662, AT4G30670, AT4G30770, AT4G30872, AT4G30910,
AT4G30993, AT4G31050, AT4G31070, AT4G31150, AT4G31180, AT4G31230, AT4G31320, AT4G31615, AT4G31620, AT4G31630, AT4G31660, AT4G31680, AT4G31690, AT4G31875, AT4G31890, AT4G32440, AT4G32510, AT4G32620, AT4G32670, AT4G32785, AT4G33170, AT4G33180, AT4G33370, AT4G33420, AT4G33590,
AT4G33770, AT4G33840, AT4G33850, AT4G34320, AT4G34330, AT4G34380, AT4G34480, AT4G34670, AT4G34810, AT4G34920, AT4G34930, AT4G35080, AT4G35160, AT4G35295, AT4G35360, AT4G35370, AT4G35380, AT4G35589, AT4G35655, AT4G35660, AT4G35670, AT4G35680, AT4G35810, AT4G35905, AT4G36170,
AT4G36390, AT4G36420, AT4G36430, AT4G36470, AT4G36500, AT4G36520, AT4G36700, AT4G36770, AT4G36840, AT4G36850, AT4G36945, AT4G36988, AT4G37030, AT4G37235, AT4G37250, AT4G37705, AT4G37820, AT4G37860, AT4G37900, AT4G38020, AT4G38092, AT4G38340, AT4G38552, AT4G38650, AT4G38780,
AT4G38940, AT4G38950, AT4G39020, AT4G39240, AT4G39290, AT4G39580, AT4G39830, AT4G39860, AT5G01140, AT5G01150, AT5G01215, AT5G01250, AT5G01320, AT5G01380, AT5G01660, AT5G01881, AT5G02140, AT5G02170, AT5G02180, AT5G02220, AT5G02385, AT5G02460, AT5G02660, AT5G02920, AT5G02930,
AT5G02970, AT5G03377, AT5G03510, AT5G03580, AT5G03668, AT5G03750, AT5G03980, AT5G04000, AT5G04250, AT5G04310, AT5G04670, AT5G04690, AT5G04730, AT5G04780, AT5G04980, AT5G05220, AT5G05250, AT5G05280, AT5G05282, AT5G05300, AT5G05640, AT5G05790, AT5G05990, AT5G06470, AT5G06520,
AT5G06610, AT5G06740, AT5G06890, AT5G07090, AT5G07170, AT5G07600, AT5G07640, AT5G07650, AT5G07760, AT5G07850, AT5G08010, AT5G08270, AT5G09560, AT5G09700, AT5G09770, AT5G09940, AT5G10110, AT5G10160, AT5G10190, AT5G10210, AT5G10278, AT5G10660, AT5G10690, AT5G10730, AT5G11027,
AT5G11140, AT5G11325, AT5G11370, AT5G11412, AT5G11490, AT5G11560, AT5G11830, AT5G11930, AT5G12085, AT5G12100, AT5G12300, AT5G12360, AT5G12420, AT5G12890, AT5G12920, AT5G12940, AT5G13130, AT5G13210, AT5G13350, AT5G13548, AT5G13940, AT5G14020, AT5G14130, AT5G14150, AT5G14160,
AT5G14210, AT5G14495, AT5G14602, AT5G14610, AT5G14710, AT5G14720, AT5G14890, AT5G14980, AT5G14990, AT5G14995, AT5G15000, AT5G15110, AT5G15140, AT5G15340, AT5G16090, AT5G16235, AT5G16453, AT5G16500, AT5G16720, AT5G16730, AT5G16930, AT5G17080, AT5G17130, AT5G17270, AT5G17340,
AT5G17410, AT5G17510, AT5G17580, AT5G17590, AT5G17720, AT5G17725, AT5G17730, AT5G17740, AT5G17760, AT5G17830, AT5G17910, AT5G18130, AT5G18160, AT5G18180, AT5G18320, AT5G18340, AT5G18350, AT5G18407, AT5G18550, AT5G18840, AT5G18910, AT5G18920, AT5G19050, AT5G19170, AT5G19210,
AT5G19485, AT5G19640, AT5G19740, AT5G19860, AT5G20050, AT5G20181, AT5G20190, AT5G20310, AT5G20700, AT5G21030, AT5G21080, AT5G21100, AT5G21280, AT5G21900, AT5G22090, AT5G22180, AT5G22310, AT5G22450, AT5G22470, AT5G22555, AT5G22560, AT5G22730, AT5G22870, AT5G23110, AT5G23155,
AT5G23180, AT5G23212, AT5G23330, AT5G23360, AT5G23390, AT5G23413, AT5G23460, AT5G23510, AT5G23840, AT5G23970, AT5G24040, AT5G24070, AT5G24100, AT5G24180, AT5G24240, AT5G24430, AT5G24450, AT5G24557, AT5G24580, AT5G24735, AT5G24790, AT5G24870, AT5G24879, AT5G24940, AT5G25102,
AT5G25230, AT5G25260, AT5G25320, AT5G25340, AT5G25400, AT5G25430, AT5G25440, AT5G25451, AT5G25530, AT5G25585, AT5G25820, AT5G25930, AT5G25955, AT5G26080, AT5G26100, AT5G26114, AT5G26150, AT5G26250, AT5G26300, AT5G26330, AT5G26582, AT5G26670, AT5G26731, AT5G27043, AT5G27095,
AT5G27140, AT5G27300, AT5G27310, AT5G27430, AT5G27510, AT5G27790, AT5G27800, AT5G27870, AT5G27900, AT5G27925, AT5G27945, AT5G28010, AT5G28040, AT5G28050, AT5G28053, AT5G28067, AT5G28190, AT5G28210, AT5G28253, AT5G28310, AT5G28463, AT5G28468, AT5G28469, AT5G28470, AT5G28524,
AT5G28525, AT5G28620, AT5G28690, AT5G28776, AT5G28826, AT5G28865, AT5G28870, AT5G28894, AT5G28910, AT5G28927, AT5G28931, AT5G29024, AT5G29029, AT5G29060, AT5G29090, AT5G29210, AT5G29560, AT5G29562, AT5G29629, AT5G30269, AT5G30450, AT5G30490, AT5G31032, AT5G31637, AT5G31804,
AT5G31821, AT5G32440, AT5G32470, AT5G32630, AT5G32900, AT5G32925, AT5G33175, AT5G33240, AT5G33350, AT5G33360, AT5G33370, AT5G33399, AT5G33420, AT5G33438, AT5G33533, AT5G34500, AT5G34839, AT5G34841, AT5G34854, AT5G34857, AT5G34860, AT5G34861, AT5G34864, AT5G34865, AT5G34867,
AT5G34868, AT5G34870, AT5G35069, AT5G35073, AT5G35205, AT5G35280, AT5G35370, AT5G35460, AT5G35570, AT5G35603, AT5G35777, AT5G35805, AT5G35860, AT5G35935, AT5G36210, AT5G36260, AT5G36296, AT5G37130, AT5G37140, AT5G37145, AT5G37160, AT5G37200, AT5G37210, AT5G37220, AT5G37250,
AT5G37320, AT5G37430, AT5G37440, AT5G37445, AT5G37450, AT5G37490, AT5G37790, AT5G37795, AT5G37930, AT5G38005, AT5G38130, AT5G38250, AT5G38270, AT5G38310, AT5G38340, AT5G38350, AT5G38386, AT5G38390, AT5G38393, AT5G38396, AT5G38460, AT5G38490, AT5G38500, AT5G38550, AT5G38565,
AT5G38570, AT5G38700, AT5G38710, AT5G38810, AT5G38900, AT5G39000, AT5G39010, AT5G39020, AT5G39060, AT5G39090, AT5G39370, AT5G39410, AT5G39460, AT5G39540, AT5G39630, AT5G39861, AT5G39863, AT5G39880, AT5G39910, AT5G40050, AT5G40070, AT5G40190, AT5G40275, AT5G40382, AT5G40590,
AT5G40680, AT5G40690, AT5G40800, AT5G40810, AT5G40900, AT5G41109, AT5G41120, AT5G41130, AT5G41140, AT5G41190, AT5G41250, AT5G41280, AT5G41290, AT5G41310, AT5G41320, AT5G41390, AT5G41500, AT5G41505, AT5G41580, AT5G41761, AT5G41765, AT5G41774, AT5G41780, AT5G41800, AT5G42120,
AT5G42203, AT5G42410, AT5G42430, AT5G42470, AT5G42505, AT5G42640, AT5G42830, AT5G42850, AT5G42950, AT5G43211, AT5G43390, AT5G43420, AT5G43520, AT5G43745, AT5G44040, AT5G44310, AT5G44360, AT5G44380, AT5G44390, AT5G44400, AT5G44540, AT5G44550, AT5G44680, AT5G44760, AT5G44894,
AT5G44900, AT5G44925, AT5G44950, AT5G45170, AT5G45200, AT5G45210, AT5G45240, AT5G45430, AT5G45480, AT5G45510, AT5G45790, AT5G45840, AT5G45850, AT5G45990, AT5G46040, AT5G46080, AT5G46105, AT5G46140, AT5G46200, AT5G46460, AT5G46490, AT5G46510, AT5G46530, AT5G46595, AT5G46915,
AT5G46940, AT5G46990, AT5G47030, AT5G47150, AT5G47300, AT5G47430, AT5G47530, AT5G47690, AT5G47790, AT5G47950, AT5G48060, AT5G48110, AT5G48210, AT5G48680, AT5G48710, AT5G48750, AT5G48780, AT5G48940, AT5G49100, AT5G49138, AT5G49301, AT5G49350, AT5G49580, AT5G49600, AT5G49760,
AT5G49770, AT5G49780, AT5G49900, AT5G49920, AT5G50170, AT5G50190, AT5G50220, AT5G50460, AT5G50760, AT5G51195, AT5G51260, AT5G51320, AT5G51360, AT5G51530, AT5G51630, AT5G51740, AT5G52055, AT5G52270, AT5G52480, AT5G52530, AT5G52650, AT5G52780, AT5G52800, AT5G52850, AT5G52890,
AT5G52901, AT5G52930, AT5G53220, AT5G53230, AT5G53240, AT5G53420, AT5G53635, AT5G53640, AT5G53710, AT5G53830, AT5G53940, AT5G54010, AT5G54030, AT5G54130, AT5G54210, AT5G54240, AT5G54300, AT5G54330, AT5G54370, AT5G54450, AT5G54480, AT5G54550, AT5G54560, AT5G54585, AT5G55055,
AT5G55056, AT5G55150, AT5G55270, AT5G55320, AT5G55410, AT5G55420, AT5G55440, AT5G55620, AT5G55750, AT5G55780, AT5G55900, AT5G55980, AT5G56325, AT5G56350, AT5G56390, AT5G56400, AT5G56410, AT5G56452, AT5G56460, AT5G56560, AT5G56570, AT5G56690, AT5G56770, AT5G56830, AT5G56850,
AT5G56880, AT5G56890, AT5G56960, AT5G56980, AT5G56990, AT5G57080, AT5G57345, AT5G57500, AT5G57565, AT5G57655, AT5G57760, AT5G57790, AT5G58210, AT5G58300, AT5G58412, AT5G58520, AT5G58610, AT5G58750, AT5G58810, AT5G58830, AT5G58840, AT5G59100, AT5G59190, AT5G59230, AT5G59385,
AT5G59490, AT5G59680, AT5G59690, AT5G59790, AT5G59845, AT5G59860, AT5G60060, AT5G60070, AT5G60080, AT5G60160, AT5G60260, AT5G60520, AT5G60530, AT5G60570, AT5G60720, AT5G61100, AT5G61260, AT5G61390, AT5G61510, AT5G61560, AT5G61620, AT5G61750, AT5G61910, AT5G62370, AT5G62720,
AT5G62730, AT5G62780, AT5G62820, AT5G62860, AT5G62950, AT5G62960, AT5G62970, AT5G63520, AT5G63630, AT5G63690, AT5G63710, AT5G63900, AT5G63941, AT5G64790, AT5G64850, AT5G65030, AT5G65100, AT5G65274, AT5G65650, AT5G65660, AT5G66050, AT5G66052, AT5G66260, AT5G66310, AT5G66520,
AT5G66607, AT5G66660, AT5G66670, AT5G66790, AT5G66930, AT5G67090, AT5G67411, AT5G67540, AT5G67640, AT5MAT, ATA1, ATARD2, ATATH8, ATB2, ATBETAFRUCT4, ATBFRUCT1, ATCHX1, ATCHX13, ATCSLA15, ATG2, ATGLR1.2, ATGSTF13, ATK1, AtkdsA1, ATL1F,
ATL43, ATL4H, ATL8, ATMIN7, AtMT4a, AtNug2, ATPC1, ATPMEPCRC, ATPMEPCRD, AtPOT1b, ATPP2-B3, ATPUP20, ATPXG2, ATR, ATRER1A, ATRX, ATTPPA, ATXR6, AUX1, AZG2, B120, BAG2, BAM3, BAM5, BAM6,
BAN, BAP2, BASL, BAT1, BAT5, BBX12, BBX9, BCA3, BCA4, BCAT7, BCS1, BEH1, BEL1, BG1, BG3, BGAL10, BGAL12, BGAL14, BGAL15, BGAL4, BGL2, BGLU1, BGLU15, BGLU16, BGLU28,
BGLU3, BGLU46, BGLU47, BGLU7, bHLH071, BHLH100, BHLH32, bHLH34, BI1, BIM3, BIO1, BKI1, BLH11, BLH4, BLH7, BLT, BOA, BON1, BOR5, BPM6, BR6OX1, BRG1, BRG2, BRL2, BSK2,
BSK3, BSU1, BT1, bZIP, BZIP27, bZIP42, bZIP43, bZIP70, bZIP75, BZO1, c-NAD-MDH2, CA2, CAD1, CAD9, CAM3, Cand3, Cand8, CAO, CAP1, CASP, CASP2, CASP5, CAT1, CAT6, CAT9,
CAX1, CAX2, CAX4, CAX6, CAX7, CBL2, CBL9, CCB1, CCD7, CCP3, CCR2, CCR4, CCX4, CDC20.1, cdc2cAt, CDEF1, CDG1, CDKB1;1, CDKC;1, CDR1, CDS5, CEF, CEJ1, CEL3, CEN2,
CEP1, CER2, ChlAKR, chr31, CHR34, CHX10, CHX11, CHX12, CHX14, CHX16, CHX17, CHX2, CHX20, CHX24, CHX25, CHX27, chx28, CHX3, CHX6B, CHX9, CID5, CINV2, CIP4.1, CIPK1, CIPK13,
CIPK19, CIPK20, CIPK23, CIPK7, CKI1, CKL6, CKX5, CKX7, CLC-A, CLC-C, CLC2, CLE1, CLE10, CLE26, CLE9, CLPB2, CLS, CML11, CMPG1, CNGC11, CNGC12, CNGC13, CNGC16, CNGC8, COB,
COBL10, COBL11, COBL5, CORI3, CP1, CPB, CPK17, CPK18, CPK20, CPK24, CPK25, CPK26, CPK34, CPL1, CPL5, CPSF30, cPT4, CRF3, CRF4, CRF6, CRK12, CRK13, CRK16, CRK18, CRK3,
CRK30, CRK31, CRK32, CRK34, CRK36, CRK37, CRK38, CRK40, CRK41, CRL, CRR28, CRTISO, CRY3, CSA1, CSLA10, CSLD1, CSLD6, CSLG1, CSLG2, CSY5, CTEXP, CTF2B, CUL1, CW9, CWINV5,
cwINV6, CYCA3;3, CYCD4;2, CYCP4;1, CYP702A1, CYP702A2, CYP702A3, CYP702A8, CYP705A1, CYP705A12, CYP705A20, CYP705A23, CYP705A27, CYP705A4, CYP705A8, CYP705A9, CYP706A6, CYP707A1, CYP707A2, CYP707A3, CYP707A4, CYP708A1, CYP708A3, CYP709B1, CYP709B2,
CYP710A1, CYP710A2, CYP710A3, CYP711A1, CYP712A2, CYP714A2, CYP716A1, CYP71B10, CYP71B11, CYP71B12, CYP71B13, CYP71B16, CYP71B21, CYP71B23, CYP71B24, CYP71B26, CYP71B29, CYP71B30P, CYP71B31, CYP71B32, CYP71B33, CYP71B36, CYP71B37, CYP71B38, CYP71B4,
CYP71B5, CYP71B6, CYP71B7, CYP71B8, CYP71B9, CYP722A1, CYP72A9, CYP735A2, CYP76C1, CYP76C2, CYP76C3, CYP76C5, CYP76C6, CYP78A10, CYP78A5, CYP78A7, CYP78A9, CYP81D3, CYP81D4, CYP81G1, CYP82C3, CYP82G1, CYP83A1, CYP86A1, CYP86C1,
CYP86C2, CYP86C3, CYP87A2, CYP89A5, CYP89A9, CYP94B1, CYP94B2, CYP94B3, CYP96A10, CYP96A11, CYP96A14P, CYSA, D-CDES, DAN1, DAU1, DAZ2, DBR1, DCL2, DCL3, DDL, DEG15, DEL2, DET2, DFC, DG1,
DGAT3, DGK2, DGL, DGR1, DHDPS2, DIM1A, DIN10, DIN9, DIR5, DIR6, DIS1, DL1C, DLAH, DML2, DOF6, DREB2B, DRH1, DRP4D, DSEL, DSK2, DSPTP1, DTA2, DUR3, DVL21, DYT1,
DYW1, E1 ALPHA, EB1C, EBS3, EC1.2, EC1.3, EC1.4, EDA10, EDA16, EDA24, EDA36, EDA39, EDA41, EDA5, EHD2, EIF2, eIF6B, EIN4, ELF4-L1, EMB1030, EMB1075, emb1187, emb1273, EMB140, EMB1691,
emb2204, EMB2271, EMB2423, emb2444, emb2731, emb2734, emb2746, EMB2753, EMB2756, EMB2771, EMB2773, EMB3011, EMB3103, EMB3135, EMB3142, EMB93, EMS1, ENODL9, ENP, EPS1, ERF104, Erv1, ESC, ESK1, ESM1,
ETC1, ETR2, ETT, EXL6, EXL7, EXO70B2, EXO70E1, EXO70H8, EXPA11, EXPA14, EXPA17, EXPA2, EXPA9, FAB1D, FAD3, FAF2, FAF3, FAS4, FBA2, FBH2, FBH3, FBP, FD1, FH3, FH4,
FH6, FKBP13, FKBP53, FLA12, FLA2, FLA21, FLA6, FLR1, FLS2, FLS5, FMO GS-OX1, FMO GS-OX3, FMO GS-OX4, FP3, FQR1, FRB1, FRO1, FRO2, FRO3, FRO5, FRS5, FRS9, FTIP1, FTSH6, FUS3,
FUT10, FUT11, FUT4, FUT5, FVE, FYPP1, G18F, G3Pp1, G3Pp2, G3Pp3, GA2OX2, GA2OX8, GA3OX4, GAD5, GAE6, GALS3, GAMMA-TIP, GATA23, GATB, GATL10, GATL5, GAUT2, GCT, GDH2, GDI,
GDI1, GDI2, GDPD2, GDU1, GEX1, GFA2, GGPS2, GGPS4, GGT2, GH3.17, GH3.3, GH9B10, GH9B11, GH9B13, GH9B9, GID1C, GlcNAc1pUT1, GLL22, GLN1.3, GLN1;4, GLP5, GLR1.1, GLR1.3, GLR2.3, GLR2.7,
GLR2.8, GLR2.9, GLU2, GNA1, GolS1, GolS5, GORK, GPAT8, GPCR, GPT, GPX8, GRF8, GRH1, GRP2B, GRP3S, GRP5, GRP9, GRXS13, GSL09, GSNAP, GSO1, GSO2, GSR2, GSTF12, GSTF14,
GSTF4, GSTU14, GSTU2, GSTU23, GT13, GT2, GT72B1, GTG1, GulLO7, GUS1, GXM2, GXMT1, HA6, HA8, HAC2, HAF01, HAI3, HAM3, HB-7, HB1, HB23, HB28, HB52, HBT, HCA2,
HCF173, HCF244, HDA2, HDG1, HDG4, HDG7, HDK, HEMA3, HEN2, HGL1, HIR1, HIR2, HK2, HKL3, HMA3, HMA4, HMG1, HMT-1, HOL2, HOL3, HR3, HSBP, HSD2, HSD5, HSF4,
HSFA6A, HSFA9, HSP17.4, HSP17.6II, HSP23.6-MITO, HSP90.1, HSP93-III, HT1, HTB2, HTH, HVA22B, HVA22G, HXK3, HYH, HYR1, IAA12, IAA19, IAA32, IAGLU, IAMT1, IBH1, IBR1, ICK1, ICK3, ICL,
IDA, IDD12, IDD4, IDD5, IDH2, IGMT1, IGMT4, IGMT5, IKU2, ILL5, IMPA-2, IMPA-8, IMS1, IOS1, iPGAM1, iPGAM2, IPT7, iqd15, IQD19, IQD3, Iqd4, IREG2, IRX12, IRX3, IRX6,
ISU2, J20, JAC1, JAG, JAL23, JAL31, JAZ8, JMJ18, JP630, JRG21, KAC1, KAC2, KAK, KAT3, KCO2, KCS19, KCS3, KCS5, KCS6, KDTA, Kin3, KLCR2, KMS2, KNAT3, KOR2,
KRP6, KT2/3, KTF1, KUP7, LAC12, LAC16, LAC5, LAC7, LACS2, LAF1, LARP6c, LAS1, LATE, LAZ5, LBD37, LBD38, LBD40, LBD7, LCBK1, LCD1, LCR17, LCR50, LCR56, LCR66, LCR84,
LCV3, LECRKA4.2, LFR, LHT2, LHT7, LigB, LINC1, LOG5, LOJ, LON3, LOS1, LOX1, LOX3, LOX4, LOX5, LPP3, LPP4, LPR2, LRL3, LSM3A, LTI78, LTL1, LTP12, LTP2, LUL2,
LUP1, LYK4, LZF1, MAC5C, MAKR4, MAN6, MAP18, MAP2B, MAP65-1, MAP65-9, MAPKKK20, MBD3, MBF1C, MC5, MC8, MCA2, MDHAR, MDP40, MEB2, MEE20, MEE55, MEE57, MEE66, MEE8, MEF14,
MEF18, MEF22, MEF8S, MEMB12, MES11, MES17, MET1, MET18, MGP4, MIF3, MIM, MIOX2, MIOX5, MIPS1, MIPS2, MIR156h, MIR169b, MIR173, MIR406, MIR781a, MIR823, MIR830, MIR842, MIR866, MIZ1,
MKK10, MLO13, MLO15, MLO6, MLP168, MLP28, MNS2, MO1, MOP10, MORF4, MPK5, MRH6, MSI2, MSL4, MSL5, MSL9, MSRA5, MSS1, mtACP2, MTM1, MTO2, MTPA1, MUM2, MYA1, MYB107,
MYB112, MYB119, MYB120, MYB15, MYB16, MYB19, MYB27, MYB28, MYB29, MYB31, MYB36, MYB39, MYB49, MYB50, MYB59, MYB6, MYB61, MYB64, MYB66, MYB67, MYB68, MYB72, MYB78, MYB79, MYB80,
MYB84, MYB86, MYB92, MYB95, MYB98, MYR1, NAC007, NAC010, NAC023, NAC024, NAC036, NAC044, NAC047, NAC050, NAC057, NAC058, NAC064, NAC065, NAC075, NAC077, NAC082, NAC085, NAC086, NAC090, NAC093,
NAC095, NAC100, NAC3, NADP-ME3, NAKR3, NAMT1, NAR1, NBP35, NCED4, NCED6, NDB1, NDB2, NDB3, Nek7, NET1A, NET1B, NET1C, NET1D, NF-YA8, NF-YC5, NHL1, NHL25, NHX1, NHX6, NiaP,
NIT2, NLP7, NMT2, NodGS, NOV, NP1, NP3, NPC4, NPY4, NRAMP6, NRPB5, NRPB8B, NRT1.6, NRT2.2, NSH3, NSH5, NTL, NTMC2T6.2, NTRB, NUC, NUDT24, NYC1, OBE2, OBP1, OBP3,
OCT1, OCT5, OFP17, OFP2, OFP3, OFP4, OFP7, OFP9, OHP2, OLEO3, OPT5, OPT8, ORC6, ORP1A, ORP2B, OVA6, OXA1L, OZS1, p24delta5, PA2, PAB1, PAD2, PAD3, PAD4, PAE1,
PAE2, PAH2, PAL3, PANC, PAO1, PAP1, PAP10, PAP13, PAP14, PAP28, PAP85, PAPS1, PAPS3, PARVUS, PATL1, PBD1, PBP1, PBS3, PCFS4, PCS1, PCS2, PDE318, PDF1.5, PDF2, PDIL5-2,
PDK1, PDLP2, PE11, PEP7, PEPC1, PER64, PERK5, PERK6, PES2, PEX3-1, PEX5, PFK3, PFT1, PGN, PGP1, PGP10, PGSIP1, PGSIP3, PGSIP4, PGSIP5, PHB, PHB4, PHE1, PHOT1, PHT1;3,
PHT1;6, PHT1;7, PHT1;9, PHT3;2, PHV, PHYLLO, PI-4KBETA1, PI4K GAMMA 4, PIFI, PIN3, PIN6, PIP5K3, PIRL2, PIRL4, PKR2, PLA-I{beta]2, PLA2-ALPHA, PLC1, PLC9, PLDBETA2, PLDDELTA, PLDGAMMA2, PLDP2, PLL3, PLP1,
PLP4, PLP5, PLP6, PMAT2, PME44, PME61, PMI1, PMSR2, PMT1, PMT2, PMT6, PMZ, PNG1, PnsB1, PnsB5, Pol{lambda}, PORA, PORB, PP2-A11, PP2-A8, PP2-B11, PP2-B2, PP2AA3, PP2C5, PP2C52,
PP2CG1, PPa3, PPa5, PPC4, PPDK, PPR596, PPT1, PPT2, PRA1.B2, PRA1.B6, PRA1.F1, PREP2, PRK3, PRK5, PRK6, PRN, PRORP1, PRP2, PRS3, PSAD-1, PSAG, PSAH-1, PSAH2, PSAT, PSBO1,
PSBO2, PSBP-1, PSBQ-2, PSD1, PSD3, PSK1, PSKR1, PSL4, PSRP3/1, PSRP6, PTAC14, PTAC16, PTEN1, PTL, PTR5, PUB12, PUB15, PUB23, PUB24, PUB54, PUB9, PUM10, PUM11, PUM14, PUM20,
PUM21, PUM7, PUM8, PUM9, PUP1, PUP18, PUP19, PUP2, PUX5, PYD4, QRT2, QWRF4, RAB8C, RABA5a, RABB1a, RABG1, RABG3c, RAC3, RAD5, RAD51, RAD51B, RALF1, RALFL24, RAN1, RAP2.10,
RAP2.4, RAV2, RBK1, RBL, RBL1, RBL10, RBL4, RBOHA, RBOHD, RBP1, RBP47C, RCA, RCP1, RD26, RFNR2, RGD3, RGE1, RGF2, RGL1, RGLG4, RGP3, RH8, RHL41, RHON1, RHS16,
RIC10, RIC2, RIC3, RIC4, RIC5, RIP4, RIP5, RK2, RK3, RKD4, RKF1, RKL1, RL2, RLK, RLK1, RLM1, RLP12, RLP13, RLP19, RLP21, RLP31, RLP43, RLP47, RLP49, RLP53,
RLP54, RLP55, RLP7, RLP9, ROPGAP3, ROPGEF11, ROPGEF13, ROPGEF2, ROPGEF3, ROPGEF4, ROPGEF5, ROPGEF7, ROPGEF8, ROPGEF9, ROS3, ROT4, RPA, RPD1, RPI2, RPL24A, RPP13, RPS17, RPS5B, RPSAb, RR16,
RR19, RRA2, RRP41, RS31a, RSH3, RSZ22, RTFL1, RTFL11, RTFL15, RTFL18, RTL2, RTM1, RTM2, RUG1, RUG3, RUXF, RWP1, RXF12, RXF26, RXW8, SADHU4-1, SAG101, SAG29, SARD1, SAUR75,
SAUR9, SBH2, SBP3, SBT1.3, SBT4.12, SBTI1.1, SCL28, scpl10, scpl33, SCPL43, scpl46, SCPL7, SCRL27, SEC1B, SECE1, SEOR1, SERK1, SERK5, SGB1, SGP2, SHH1, SHM4, SHOC1, SHP1, SHR,
SHT, SIAR1, SIEL, SIP1, SIP3, SIS, SIS3, SK10, SK19, SK21, SK5, SK6, SKIP1, SKOR, sks11, sks12, sks15, sks16, sks4, sks5, sks9, SLAH1, SLAH3, SLY2, smB,
SMG7, SMT2, SMU2, SNC1, SNG1, SNL3, SOG1, SOM, SOS2, SOT16, SP1L5, SPHK1, SPHK2, SPL12, SPL7, SPT, SQE3, SQS2, SR34b, SRD2, SRF5, SRG1, SRO3, SSI2, SSL2,
SSP, SSR16, STH, STP11, STP14, STP2, STP6, STRS2, STY17, STY2, SUC1, SUE4, SULA, SULTR1;2, SULTR1;3, SULTR2;1, SULTR3;1, SULTR3;4, SULTR3;5, SUP, SUS3, SUVH9, SUVR1, SVB, SVL5,
SWEET7, SWI1, SYP112, SYP125, SYP131, SYP31, SYTB, SYTD, TAF11b, TAF4B, TAG1, TAP38, TAP46, TAR2, TAS1B, TAT7, TBL2, TBL20, TBL27, TBL3, TBL4, TBL43, TBP1, TCP10, TCP14,
TCP5, TCP8, TDF1, TES, TET13, TET14, TET8, TET9, TFIIB, TH8, THH1, Tic20-IV, TIFY7, TIL, TIL2, TIM17-1, TIP1;3, TL29, TMN6, TOC64-III, TOP1BETA, TOPP6, TPK1, TPP, TPPD,
TPPH, TPR12, TPR13, TPR14, TPS11, TPS21, TPS3, TPX2, TRANS11, TRE1, TRFL2, TRFL8, TRM10, TRM12, TRM30, TRXF2, TS1, TSBtype2, TT12, TT5, TT7, TTG2, TTL1, TUB1, TUB7,
TUB8, TXND9, TZP, U6-29, UBC10, UBC30, UBC5, UBC6, UBP11, UBP18, UBP1B, UBP5, UBP7, UBQ10, UBQ9, UCC2, UCC3, UDG4, UFO, UGT71B5, UGT71B8, UGT71C2, UGT71C4, UGT73B1, UGT73B2,
UGT73B3, UGT73B4, UGT73B5, UGT73C1, UGT73C7, UGT73D1, UGT74E2, UGT74F1, UGT74F2, UGT76D1, UGT84A3, UGT84A4, UGT84B1, UGT84B2, UMAMIT13, UMAMIT20, UMAMIT25, UMAMIT42, UMAMIT47, UMAMIT6, UPL4, UPL5, UPS4, UVR8, VAMP727,
VAP27-1, VDAC1, VDAC4, VFB1, VIM1, VIM5, VIP2, VND1, VPS24.2, VPS9A, VSR2, VSR5, VSR6, VSR7, VTI1B, WAG1, WAG2, WAK2, WAKL1, WAKL6, WAT1, WAVH1, WIT1, WNK2, WNK9,
WOX14, WOX4, WPP2, WPP3, WR3, WRKY10, WRKY14, WRKY19, WRKY20, WRKY40, WRKY41, WRKY48, WRKY55, WRKY56, WRKY65, WRKY70, WRKY8, WRKY9, WRNEXO, WVD2, XBAT34, XDH1, XIC, XIE, XIH,
XIJ, XIP1, XPO1A, XTH16, XTH17, XTH18, XTH24, XTH28, XTH3, XTR6, XW6, XYP2, YAK1, YLMG1-1, YLS5, YSL2, YSL3, YUC11, YUC8, ZF14, ZF2, ZFN2, ZFN3, ZFP3, ZIP10,
ZIP11, ZIP9, ZKT, ZTL, ZW18, ZW9

Transcription factor: NAC103 (AT5G64060)
